Gene class: Elevated expression in ependymal cell (brain cell type) (part 1 of 2)
Species: Homo sapiens
Database: Human Protein Atlas

Genes (1029):
- ZNF396: (cell type enhanced, 13.9 nCPM)
- IFT27: (cell type enhanced, 141.1 nCPM)
- VANGL1: (cell type enhanced, 28.1 nCPM)
- SPAG8: (group enriched, 346.8 nCPM)
- DOC2A: (cell type enhanced, 222.1 nCPM)
- CFAP77: (group enriched, 233.6 nCPM)
- POU2AF3: (cell type enhanced, 28.1 nCPM)
- RP1: (group enriched, 31.6 nCPM)
- PAX6: (group enriched, 44.3 nCPM)
- FBXL13: (cell type enhanced, 495.4 nCPM)
- FAM86B1: (cell type enhanced, 5.9 nCPM)
- DYNC2I2 (dynein 2 intermediate chain 2): (cell type enhanced, 40.8 nCPM)
- LRRC23: (cell type enriched, 202.7 nCPM)
- SPA17: (group enriched, 119.3 nCPM)
- USP43: (cell type enhanced, 191.4 nCPM)
- NMB: (cell type enhanced, 13.5 nCPM)
- CENPF: (cell type enhanced, 9.8 nCPM)
- ZBBX (zinc finger B-box domain containing): (group enriched, 1171.6 nCPM)
- SGMS2: (cell type enhanced, 211.6 nCPM)
- EFCAB12: (cell type enriched, 148.0 nCPM)
- PROK2: (cell type enhanced, 7.4 nCPM)
- LRRC36: (cell type enhanced, 32.1 nCPM)
- SLC27A6: (group enriched, 117.2 nCPM)
- HOXA2: (cell type enhanced, 3.1 nCPM)
- CFAP144: (cell type enriched, 245.6 nCPM)
- ENTPD8: (cell type enhanced, 1.4 nCPM)
- KDELR3: (cell type enhanced, 6.1 nCPM)
- CCDC187: (group enriched, 3.0 nCPM)
- AK1: (cell type enriched, 580.6 nCPM)
- NEK10: (cell type enhanced, 882.0 nCPM)
- SPATS1: (cell type enriched, 14.2 nCPM)
- KCNE1: (group enriched, 79.6 nCPM)
- LDLRAD2: (cell type enriched, 31.7 nCPM)
- RSPH10B: (cell type enhanced, 7.8 nCPM)
- MARCHF10: (group enriched, 217.4 nCPM)
- DNAAF3: (cell type enriched, 23.9 nCPM)
- C10orf53: (cell type enriched, 13.5 nCPM)
- ATP12A: (cell type enhanced, 1.8 nCPM)
- CGA: (cell type enriched, 4.7 nCPM)
- CST3: (cell type enhanced, 629.2 nCPM)
- TTC16: (group enriched, 13.4 nCPM)
- SLC51B: (group enriched, 6.3 nCPM)
- ABCC3: (group enriched, 11.5 nCPM)
- CLIC1: (group enriched, 29.5 nCPM)
- WLS (Wnt ligand secretion mediator): (cell type enhanced, 529.5 nCPM)
- LRP5: (cell type enhanced, 46.3 nCPM)
- GRIN3B: (cell type enriched, 14.6 nCPM)
- GLI2: (group enriched, 65.9 nCPM)
- CMSS1: (cell type enhanced, 1170.9 nCPM)
- MAFA: (cell type enhanced, 4.3 nCPM)
- MYO3A: (group enriched, 122.2 nCPM)
- TFF3: (group enriched, 1.6 nCPM)
- STON2: (cell type enhanced, 390.3 nCPM)
- DNAH6: (group enriched, 1841.5 nCPM)
- SNCAIP: (cell type enhanced, 493.6 nCPM)
- CCDC17 (coiled-coil domain containing 17): (cell type enriched, 22.0 nCPM)
- DERL3 (derlin 3): (cell type enhanced, 14.1 nCPM)
- MIPEP: (cell type enhanced, 344.1 nCPM)
- COL8A2 (collagen type VIII alpha 2 chain): (group enriched, 7.8 nCPM)
- LRRC10B: (cell type enhanced, 37.9 nCPM)
- LRTOMT: (cell type enhanced, 3.6 nCPM)
- AOC1: (group enriched, 3.5 nCPM)
- SVOPL: (cell type enriched, 62.4 nCPM)
- SLC28A3: (group enriched, 46.7 nCPM)
- WRAP53: (cell type enhanced, 27.9 nCPM)
- COL4A5: (cell type enhanced, 351.9 nCPM)
- LMNTD1: (group enriched, 1170.2 nCPM)
- CATSPERD (catsper channel auxiliary subunit delta): (cell type enriched, 95.4 nCPM)
- CSPP1: (cell type enhanced, 878.0 nCPM)
- AGT: (group enriched, 438.0 nCPM)
- KIF24: (cell type enhanced, 93.8 nCPM)
- CASP7: (group enriched, 25.0 nCPM)
- PHKG1: (group enriched, 42.7 nCPM)
- ERICH6: (cell type enhanced, 22.5 nCPM)
- ENKD1: (cell type enhanced, 35.8 nCPM)
- SOX21 (SRY-box transcription factor 21): (group enriched, 15.9 nCPM)
- RGMA: (group enriched, 144.7 nCPM)
- DEUP1: (cell type enhanced, 48.9 nCPM)
- PLEKHA4: (cell type enhanced, 16.9 nCPM)
- TMEM67: (cell type enhanced, 599.5 nCPM)
- LHX9: (cell type enhanced, 10.6 nCPM)
- CCDC89: (cell type enriched, 17.7 nCPM)
- S1PR3: (group enriched, 26.5 nCPM)
- TCF7: (group enriched, 49.5 nCPM)
- SLC6A16: (cell type enhanced, 139.4 nCPM)
- CXorf58: (cell type enhanced, 6.6 nCPM)
- CCDC88C: (cell type enhanced, 138.9 nCPM)
- SYNE2: (group enriched, 182.9 nCPM)
- GMNC: (group enriched, 41.0 nCPM)
- SYT10: (cell type enhanced, 134.7 nCPM)
- CERKL: (group enriched, 169.1 nCPM)
- DPYSL3: (cell type enhanced, 469.3 nCPM)
- MT1E: (cell type enhanced, 136.7 nCPM)
- OR11A1 (olfactory receptor family 11 subfamily A member 1): (group enriched, 8.4 nCPM)
- SAPCD1: (cell type enhanced, 11.6 nCPM)
- PABIR3: (cell type enhanced, 105.6 nCPM)
- NME5: (cell type enhanced, 357.4 nCPM)
- CETN2: (cell type enriched, 192.1 nCPM)
- RASSF9: (cell type enriched, 365.5 nCPM)
- CAPN9: (group enriched, 9.1 nCPM)
- FHAD1: (cell type enriched, 472.3 nCPM)
- MORN2: (cell type enhanced, 64.6 nCPM)
- MYO1E: (cell type enhanced, 373.1 nCPM)
- FLNC (filamin C): (cell type enhanced, 27.8 nCPM)
- METRN: (cell type enhanced, 570.9 nCPM)
- EFCAB10: (cell type enriched, 105.7 nCPM)
- FNDC7: (cell type enhanced, 41.1 nCPM)
- ANKMY1: (cell type enhanced, 284.2 nCPM)
- KIF4A: (cell type enriched, 52.9 nCPM)
- SIX5: (group enriched, 15.1 nCPM)
- DNAAF6: (cell type enriched, 45.9 nCPM)
- GLB1L: (cell type enriched, 38.6 nCPM)
- ANKK1: (cell type enhanced, 12.2 nCPM)
- GRAMD2A: (cell type enriched, 182.8 nCPM)
- COL28A1: (cell type enhanced, 241.2 nCPM)
- UROC1: (cell type enriched, 20.8 nCPM)
- EHBP1L1: (group enriched, 88.8 nCPM)
- ULK4: (group enriched, 1660.5 nCPM)
- IQCM: (cell type enhanced, 12.6 nCPM)
- RABL2A: (cell type enhanced, 247.2 nCPM)
- RIBC1: (group enriched, 33.2 nCPM)
- CCDC74B: (cell type enriched, 51.3 nCPM)
- SCIN (scinderin): (group enriched, 163.0 nCPM)
- FDXR: (cell type enhanced, 24.5 nCPM)
- MAOB: (cell type enhanced, 315.8 nCPM)
- SIX3: (group enriched, 20.4 nCPM)
- GLI3: (cell type enhanced, 145.9 nCPM)
- FAM151A: (cell type enhanced, 12.9 nCPM)
- RBM38: (cell type enhanced, 42.7 nCPM)
- CFAP61: (group enriched, 616.6 nCPM)
- FUT3: (cell type enriched, 1.2 nCPM)
- GBP1: (cell type enhanced, 26.5 nCPM)
- HYDIN: (group enriched, 1758.1 nCPM)
- MEP1A: (group enriched, 2.5 nCPM)
- MLLT1: (cell type enhanced, 139.7 nCPM)
- NUP62CL (nucleoporin 62 C-terminal like): (group enriched, 56.1 nCPM)
- WDR38: (cell type enriched, 49.5 nCPM)
- HAGHL: (cell type enhanced, 234.1 nCPM)
- HMGA2: (cell type enhanced, 18.9 nCPM)
- CFAP96: (group enriched, 668.6 nCPM)
- EYA4: (cell type enhanced, 957.0 nCPM)
- FBXO15: (cell type enriched, 237.3 nCPM)
- VEPH1: (group enriched, 35.2 nCPM)
- CFAP97D2: (cell type enriched, 205.4 nCPM)
- POTEE: (cell type enriched, 19.6 nCPM)
- RNF32: (cell type enhanced, 31.1 nCPM)
- TEKT3: (cell type enriched, 52.3 nCPM)
- RAD9B: (cell type enhanced, 6.6 nCPM)
- DNAJB13: (group enriched, 113.2 nCPM)
- AMBP: (cell type enriched, 10.4 nCPM)
- CLDN23: (cell type enhanced, 1.0 nCPM)
- GDPD2: (cell type enhanced, 26.6 nCPM)
- CIMAP1B: (cell type enriched, 197.5 nCPM)
- GATA1 (GATA binding protein 1): (cell type enhanced, 2.0 nCPM)
- ACKR2 (atypical chemokine receptor 2): (cell type enhanced, 7.0 nCPM)
- RIBC2: (group enriched, 54.4 nCPM)
- ARHGAP40: (cell type enhanced, 11.7 nCPM)
- IL13RA2: (cell type enhanced, 14.0 nCPM)
- SLAMF8 (SLAM family member 8): (cell type enhanced, 2.0 nCPM)
- C1QTNF8: (group enriched, 15.0 nCPM)
- SAXO6: (cell type enhanced, 107.1 nCPM)
- RNF43: (cell type enhanced, 241.8 nCPM)
- ARMH1: (cell type enhanced, 224.2 nCPM)
- WNT9A: (group enriched, 34.5 nCPM)
- CHST6: (cell type enhanced, 51.3 nCPM)
- DMKN: (cell type enhanced, 39.8 nCPM)
- STOML3: (cell type enriched, 90.3 nCPM)
- F2RL1: (cell type enhanced, 5.4 nCPM)
- ZSCAN1: (cell type enhanced, 36.7 nCPM)
- RPGRIP1L: (cell type enhanced, 306.3 nCPM)
- RBP2: (cell type enhanced, 15.5 nCPM)
- CDHR4: (cell type enriched, 40.1 nCPM)
- ERBB2: (group enriched, 55.2 nCPM)
- TTC23L: (cell type enriched, 317.5 nCPM)
- CIMIP2C: (group enriched, 26.6 nCPM)
- TSPAN6: (cell type enhanced, 58.3 nCPM)
- C7orf57: (cell type enriched, 162.7 nCPM)
- RASSF10: (group enriched, 5.8 nCPM)
- RSPH14 (radial spoke head 14 homolog): (cell type enriched, 53.9 nCPM)
- WWC1 (WW and C2 domain containing 1): (cell type enhanced, 475.0 nCPM)
- ZDHHC1: (cell type enhanced, 64.6 nCPM)
- ERICH6B: (cell type enhanced, 14.7 nCPM)
- KRTAP5-10: (cell type enhanced, 1.8 nCPM)
- AGR3: (cell type enriched, 23.6 nCPM)
- C7orf78 (chromosome 7 open reading frame 78): (cell type enriched, 352.3 nCPM)
- ALDH3A1: (group enriched, 18.6 nCPM)
- TMEM54: (cell type enhanced, 21.1 nCPM)
- PLCH1: (cell type enhanced, 538.2 nCPM)
- IL20RA: (cell type enhanced, 41.5 nCPM)
- DNAH9: (cell type enriched, 3176.0 nCPM)
- PLCZ1: (cell type enriched, 26.5 nCPM)
- PTRH1: (cell type enhanced, 81.5 nCPM)
- F11R: (cell type enhanced, 30.5 nCPM)
- CCDC178: (cell type enhanced, 41.1 nCPM)
- MGAT4D: (cell type enriched, 34.7 nCPM)
- SCGB1D2: (group enriched, 2.1 nCPM)
- PCSK4: (cell type enhanced, 39.9 nCPM)
- TLCD1: (group enriched, 6.1 nCPM)
- CIBAR2: (cell type enriched, 97.0 nCPM)
- MTNR1B: (cell type enhanced, 3.5 nCPM)
- ALX1 (ALX homeobox 1): (cell type enhanced, 1.4 nCPM)
- TEX9: (cell type enhanced, 500.8 nCPM)
- ROPN1L: (cell type enriched, 359.6 nCPM)
- HKDC1 (hexokinase domain containing 1): (cell type enhanced, 105.9 nCPM)
- C1orf198: (cell type enhanced, 167.3 nCPM)
- SMIM5: (group enriched, 32.8 nCPM)
- GALNT8: (cell type enhanced, 111.2 nCPM)
- SPEF2: (group enriched, 1106.5 nCPM)
- LRRC43: (cell type enhanced, 39.2 nCPM)
- NKX6-1: (group enriched, 37.9 nCPM)
- RHPN2: (cell type enhanced, 47.0 nCPM)
- MT1H: (group enriched, 8.0 nCPM)
- REM2: (group enriched, 6.5 nCPM)
- MKX: (cell type enhanced, 105.5 nCPM)
- AADACL2: (cell type enhanced, 7.3 nCPM)
- PAX7 (paired box 7): (cell type enhanced, 5.5 nCPM)
- MSI2: (cell type enhanced, 1777.7 nCPM)
- HOGA1: (cell type enhanced, 43.4 nCPM)
- ACE2: (cell type enhanced, 3.0 nCPM)
- FEZF1: (cell type enhanced, 1.4 nCPM)
- RLN2: (cell type enhanced, 1.6 nCPM)
- EFEMP1: (group enriched, 292.5 nCPM)
- ADGRA3: (cell type enhanced, 333.6 nCPM)
- KCNRG: (cell type enriched, 6.2 nCPM)
- TNNI3: (group enriched, 9.3 nCPM)
- SFTA2: (cell type enhanced, 2.0 nCPM)
- VWCE: (cell type enhanced, 39.1 nCPM)
- MPL: (cell type enhanced, 3.1 nCPM)
- HEPH: (group enriched, 46.0 nCPM)
- SPAG16: (cell type enhanced, 1980.4 nCPM)
- DYNLRB2: (cell type enriched, 313.5 nCPM)
- SAMD15: (cell type enhanced, 29.1 nCPM)
- IL5RA (interleukin 5 receptor subunit alpha): (cell type enriched, 101.1 nCPM)
- STMND1: (cell type enhanced, 25.9 nCPM)
- DRC3: (cell type enriched, 340.6 nCPM)
- KIAA2012: (cell type enriched, 835.8 nCPM)
- ANXA1: (group enriched, 259.6 nCPM)
- ANKRD45: (cell type enhanced, 1.4 nCPM)
- PI16: (cell type enhanced, 28.7 nCPM)
- DYNC2H1: (cell type enhanced, 1183.7 nCPM)
- C6orf118: (group enriched, 360.2 nCPM)
- DNAH1 (dynein axonemal heavy chain 1): (cell type enriched, 106.2 nCPM)
- DUSP18: (cell type enhanced, 126.2 nCPM)
- SPMAP2L: (cell type enhanced, 6.9 nCPM)
- CFAP107: (group enriched, 141.6 nCPM)
- VWA3A: (cell type enriched, 911.9 nCPM)
- SERPINB1: (group enriched, 22.4 nCPM)
- CLDN3: (group enriched, 16.9 nCPM)
- ZNF473: (cell type enhanced, 24.8 nCPM)
- CFAP91: (group enriched, 4.0 nCPM)
- WFDC10B: (cell type enriched, 29.3 nCPM)
- RSPO4 (R-spondin 4): (cell type enhanced, 70.0 nCPM)
- PGR: (group enriched, 32.7 nCPM)
- GRAMD2B: (cell type enhanced, 656.3 nCPM)
- TMC1: (cell type enhanced, 34.5 nCPM)
- CREB3L4: (cell type enhanced, 10.4 nCPM)
- RSPH4A: (group enriched, 102.9 nCPM)
- CCN1: (cell type enhanced, 265.2 nCPM)
- LRP2BP: (cell type enhanced, 274.0 nCPM)
- PHEX: (cell type enhanced, 67.3 nCPM)
- DHRS3: (group enriched, 61.2 nCPM)
- KCNA5: (cell type enhanced, 14.6 nCPM)
- SLC47A2: (cell type enriched, 536.5 nCPM)
- TPPP2: (cell type enhanced, 1.1 nCPM)
- WFDC3: (cell type enriched, 44.9 nCPM)
- PPIL6: (group enriched, 421.1 nCPM)
- AK9: (cell type enhanced, 370.2 nCPM)
- DRC8 (dynein regulatory complex subunit 8): (cell type enhanced, 878.1 nCPM)
- EFCAB11: (cell type enhanced, 2.8 nCPM)
- FAM227B: (cell type enhanced, 167.2 nCPM)
- NPHP1: (cell type enhanced, 340.8 nCPM)
- TBL1Y: (cell type enhanced, 46.7 nCPM)
- NXF2B: (cell type enhanced, 3.6 nCPM)
- TP53AIP1: (cell type enriched, 9.2 nCPM)
- WT1: (cell type enhanced, 1.5 nCPM)
- SUGCT (succinyl-CoA:glutarate-CoA transferase): (cell type enhanced, 260.8 nCPM)
- ABCB11: (cell type enriched, 74.3 nCPM)
- TEX15: (cell type enhanced, 85.4 nCPM)
- JHY: (cell type enhanced, 180.0 nCPM)
- ADAMTSL4: (cell type enhanced, 7.6 nCPM)
- TBX6: (cell type enhanced, 4.6 nCPM)
- C17orf114: (cell type enhanced, 13.0 nCPM)
- LRGUK (leucine rich repeats and guanylate kinase domain containing): (cell type enriched, 589.4 nCPM)
- C6 (complement C6): (cell type enhanced, 19.6 nCPM)
- CFAP74: (cell type enhanced, 106.9 nCPM)
- ANTXR2 (ANTXR cell adhesion molecule 2): (cell type enhanced, 232.6 nCPM)
- CD24: (cell type enriched, 145.3 nCPM)
- SPATA24: (cell type enhanced, 18.0 nCPM)
- MMRN1: (group enriched, 21.4 nCPM)
- LRRIQ3: (cell type enhanced, 67.6 nCPM)
- PGAM2: (cell type enhanced, 15.3 nCPM)
- C6orf52: (cell type enhanced, 23.8 nCPM)
- ABI3BP: (cell type enhanced, 179.2 nCPM)
- CEP83: (cell type enhanced, 474.2 nCPM)
- CCDC60: (group enriched, 472.8 nCPM)
- CCDC175 (coiled-coil domain containing 175): (group enriched, 184.9 nCPM)
- MYORG (myogenesis regulating glycosidase): (cell type enhanced, 23.8 nCPM)
- PIK3C2G: (cell type enhanced, 35.8 nCPM)
- DNAAF4: (cell type enhanced, 201.3 nCPM)
- SLC16A5: (cell type enhanced, 9.2 nCPM)
- CIDEB: (cell type enhanced, 6.6 nCPM)
- CCDC200: (cell type enhanced, 21.7 nCPM)
- MOGAT1: (cell type enhanced, 12.9 nCPM)
- DDR1: (cell type enhanced, 130.3 nCPM)
- ZNF703: (cell type enhanced, 28.3 nCPM)
- LRRC74B: (group enriched, 308.1 nCPM)
- CTXN1: (cell type enhanced, 192.1 nCPM)
- LRRC51: (cell type enriched, 5.8 nCPM)
- CIMAP3: (group enriched, 179.8 nCPM)
- ROR2 (ROR family WNT receptor 2): (cell type enhanced, 257.2 nCPM)
- AQP4: (cell type enhanced, 376.8 nCPM)
- ELN: (cell type enhanced, 104.3 nCPM)
- FSIP1: (cell type enhanced, 264.3 nCPM)
- KCNE5: (group enriched, 9.2 nCPM)
- C1orf202: (cell type enhanced, 6.5 nCPM)
- RSPH1: (cell type enriched, 653.9 nCPM)
- CSRP2: (group enriched, 85.9 nCPM)
- SOX9: (cell type enhanced, 258.3 nCPM)
- CCDC78: (cell type enriched, 140.4 nCPM)
- USP6: (cell type enhanced, 8.2 nCPM)
- HMGB1P1: (cell type enhanced, 2.2 nCPM)
- ENSG00000285585: (cell type enhanced, 17.1 nCPM)
- TTC34: (cell type enriched, 223.1 nCPM)
- DYNLT5: (cell type enriched, 930.8 nCPM)
- BEST4: (cell type enhanced, 42.4 nCPM)
- TMEM253: (cell type enhanced, 1.9 nCPM)
- CCDC170: (group enriched, 486.2 nCPM)
- CHST3: (cell type enhanced, 51.9 nCPM)
- ADH4: (cell type enhanced, 5.8 nCPM)
- FNDC1 (fibronectin type III domain containing 1): (cell type enhanced, 62.3 nCPM)
- CFAP45: (cell type enriched, 158.8 nCPM)
- SLC10A6: (cell type enhanced, 5.5 nCPM)
- RAB36: (group enriched, 41.4 nCPM)
- CFAP46: (cell type enriched, 519.4 nCPM)
- TMEM232: (group enriched, 3784.4 nCPM)
- ZFP36L1: (cell type enhanced, 492.7 nCPM)
- ZNF584 (zinc finger protein 584): (cell type enhanced, 49.3 nCPM)
- SLC1A3: (cell type enhanced, 1856.5 nCPM)
- CYB5D1: (cell type enhanced, 30.0 nCPM)
- PNMA8C: (cell type enhanced, 71.8 nCPM)
- TMEM234: (cell type enhanced, 41.5 nCPM)
- CFAP57: (group enriched, 126.2 nCPM)
- TAS1R1: (cell type enhanced, 4.1 nCPM)
- CCNO: (group enriched, 20.3 nCPM)
- DYDC2: (cell type enriched, 132.9 nCPM)
- TRIL: (group enriched, 82.3 nCPM)
- POU2AF1: (group enriched, 112.7 nCPM)
- WDR90: (cell type enhanced, 43.0 nCPM)
- LMO2 (LIM domain only 2): (cell type enhanced, 231.7 nCPM)
- BBOF1: (cell type enhanced, 282.5 nCPM)
- CEP41: (cell type enhanced, 105.1 nCPM)
- GMPR: (cell type enhanced, 333.0 nCPM)
- TCF24: (cell type enriched, 14.4 nCPM)
- TMEM47: (cell type enhanced, 335.1 nCPM)
- RARRES2 (retinoic acid receptor responder 2): (group enriched, 98.1 nCPM)
- VSIG8: (group enriched, 5.2 nCPM)
- CCDC102A: (cell type enhanced, 9.0 nCPM)
- AXDND1 (axonemal dynein light chain domain containing 1): (cell type enriched, 90.1 nCPM)
- SPEF1: (cell type enhanced, 110.2 nCPM)
- IFT46: (cell type enriched, 113.3 nCPM)
- CLBA1: (cell type enhanced, 31.5 nCPM)
- IRF6: (cell type enhanced, 7.9 nCPM)
- SERPING1: (group enriched, 68.6 nCPM)
- PROCA1: (cell type enhanced, 15.3 nCPM)
- SERPINI2: (group enriched, 729.7 nCPM)
- TTC12: (cell type enhanced, 170.0 nCPM)
- RSPH10B2 (radial spoke head 10 homolog B2): (cell type enriched, 27.6 nCPM)
- NTN1: (cell type enhanced, 189.7 nCPM)
- HSPA1B: (cell type enhanced, 350.4 nCPM)
- DNAH2: (cell type enriched, 211.4 nCPM)
- DMRT1: (group enriched, 2.1 nCPM)
- SLC23A1: (cell type enhanced, 3.5 nCPM)
- DMRT3: (group enriched, 4.1 nCPM)
- CLXN: (group enriched, 312.2 nCPM)
- MATN2: (cell type enhanced, 171.0 nCPM)
- DLX3: (cell type enriched, 3.0 nCPM)
- AJUBA: (cell type enhanced, 10.4 nCPM)
- KIF9: (cell type enhanced, 154.9 nCPM)
- TRPC6: (cell type enhanced, 250.7 nCPM)
- LGALS9C: (group enriched, 1.1 nCPM)
- XKRX: (cell type enhanced, 8.0 nCPM)
- RFX4: (group enriched, 494.6 nCPM)
- CTLA4: (cell type enhanced, 1.5 nCPM)
- EPCIP: (group enriched, 38.0 nCPM)
- RFX2: (group enriched, 729.6 nCPM)
- WDR93: (group enriched, 191.6 nCPM)
- DCDC1: (group enriched, 2099.3 nCPM)
- ENPEP (glutamyl aminopeptidase): (group enriched, 264.6 nCPM)
- BAIAP3: (cell type enhanced, 326.2 nCPM)
- TCTN1: (cell type enhanced, 167.4 nCPM)
- EFCC1 (EF-hand and coiled-coil domain containing 1): (cell type enhanced, 21.1 nCPM)
- DKKL1: (cell type enhanced, 3.0 nCPM)
- FBXW9: (cell type enhanced, 26.7 nCPM)
- NXNL2: (cell type enhanced, 22.6 nCPM)
- DNAI1: (group enriched, 610.4 nCPM)
- UHRF1: (cell type enhanced, 8.3 nCPM)
- DYNLT4: (group enriched, 15.2 nCPM)
- PRR29: (cell type enriched, 174.0 nCPM)
- OR12D2: (cell type enriched, 7.3 nCPM)
- GLOD5: (cell type enhanced, 8.0 nCPM)
- MDH1B: (cell type enhanced, 89.8 nCPM)
- LEKR1: (group enriched, 318.3 nCPM)
- TIGD4: (cell type enhanced, 58.2 nCPM)
- TCF7L1: (group enriched, 175.9 nCPM)
- CCDC40: (group enriched, 301.8 nCPM)
- VEGFC: (cell type enhanced, 63.1 nCPM)
- PLTP: (cell type enhanced, 336.0 nCPM)
- ZBTB42: (cell type enhanced, 1.7 nCPM)
- BOC: (cell type enhanced, 208.7 nCPM)
- LHX8: (group enriched, 3.0 nCPM)
- CFAP157: (cell type enriched, 694.6 nCPM)
- HSPB6: (cell type enhanced, 6.6 nCPM)
- CIMIP1: (cell type enriched, 27.4 nCPM)
- TSPAN19: (cell type enhanced, 14.8 nCPM)
- TRIM29: (cell type enhanced, 17.9 nCPM)
- FOLR1: (group enriched, 44.1 nCPM)
- NLRP14: (cell type enriched, 8.3 nCPM)
- NTS (neurotensin): (group enriched, 297.4 nCPM)
- CFAP299 (cilia and flagella associated protein 299): (cell type enriched, 5547.0 nCPM)
- EVC2: (group enriched, 34.7 nCPM)
- GPR156: (cell type enhanced, 31.0 nCPM)
- KCNJ16: (group enriched, 117.0 nCPM)
- CCDC30: (group enriched, 1297.9 nCPM)
- PCDHB1: (group enriched, 5.2 nCPM)
- SALL2 (spalt like transcription factor 2): (cell type enhanced, 53.5 nCPM)
- PLSCR4: (group enriched, 127.0 nCPM)
- DNAI2: (cell type enriched, 216.3 nCPM)
- PTPRQ: (cell type enhanced, 262.4 nCPM)
- DZIP1L: (cell type enhanced, 113.0 nCPM)
- SAXO1: (cell type enhanced, 87.9 nCPM)
- NR4A3: (cell type enhanced, 176.2 nCPM)
- EPHX2: (cell type enhanced, 64.4 nCPM)
- RIIAD1: (cell type enhanced, 33.0 nCPM)
- HOXA3: (cell type enhanced, 10.2 nCPM)
- LCA5: (cell type enhanced, 279.8 nCPM)
- SRY: (group enriched, 7.6 nCPM)
- DNAAF10: (cell type enhanced, 65.2 nCPM)
- CFAP52: (cell type enriched, 591.8 nCPM)
- FRMPD2: (cell type enhanced, 612.2 nCPM)
- ARMC12: (cell type enhanced, 3.2 nCPM)
- ADPRS: (cell type enhanced, 55.1 nCPM)
- SOX30: (cell type enhanced, 5.2 nCPM)
- ACBD7: (cell type enhanced, 21.2 nCPM)
- CRB1: (cell type enhanced, 1432.7 nCPM)
- MTTP: (group enriched, 30.4 nCPM)
- AGTRAP: (cell type enhanced, 38.0 nCPM)
- LRRIQ4: (cell type enhanced, 7.0 nCPM)
- NEB: (cell type enhanced, 70.0 nCPM)
- HAS2: (group enriched, 19.0 nCPM)
- TGFB2: (cell type enhanced, 152.7 nCPM)
- ADGB: (cell type enriched, 1392.5 nCPM)
- CWH43 (cell wall biogenesis 43 C-terminal homolog): (cell type enriched, 8.8 nCPM)
- KLHDC8A (kelch domain containing 8A): (cell type enhanced, 86.4 nCPM)
- LMX1B (LIM homeobox transcription factor 1 beta): (group enriched, 14.6 nCPM)
- LGR6: (cell type enhanced, 95.8 nCPM)
- TCTN2: (cell type enhanced, 87.0 nCPM)
- CNGA3: (cell type enhanced, 10.5 nCPM)
- ZNF98 (zinc finger protein 98): (group enriched, 48.7 nCPM)
- NUAK2: (cell type enhanced, 10.6 nCPM)
- DNAH5: (group enriched, 607.6 nCPM)
- BTC: (cell type enhanced, 43.6 nCPM)
- TMPRSS5: (group enriched, 37.9 nCPM)
- HOXB3: (cell type enhanced, 21.6 nCPM)
- CAPS: (cell type enriched, 990.8 nCPM)
- IL16: (cell type enhanced, 255.9 nCPM)
- SPMIP6: (group enriched, 273.7 nCPM)
- CROCC2: (cell type enriched, 289.6 nCPM)
- MLF1: (cell type enhanced, 307.6 nCPM)
- AGBL2: (cell type enriched, 120.0 nCPM)
- GLIS3: (group enriched, 1730.9 nCPM)
- AK7: (cell type enriched, 215.0 nCPM)
- DNAAF8: (group enriched, 49.8 nCPM)
- ODAD1: (group enriched, 177.1 nCPM)
- LIAT1: (cell type enhanced, 43.9 nCPM)
- TMEM212: (cell type enhanced, 21.3 nCPM)
- MAT1A: (cell type enhanced, 18.4 nCPM)
- IQUB: (group enriched, 213.8 nCPM)
- TMEM231: (cell type enriched, 110.8 nCPM)
- RABL2B: (cell type enhanced, 99.3 nCPM)
- OR12D1: (cell type enriched, 13.7 nCPM)
- GRTP1: (cell type enhanced, 22.2 nCPM)
- IQCH: (group enriched, 475.9 nCPM)
- EPPK1: (cell type enriched, 31.3 nCPM)
- LIPF: (cell type enriched, 6.1 nCPM)
- NPHS2: (cell type enhanced, 1.5 nCPM)
- NNAT: (cell type enhanced, 331.2 nCPM)
- MAGIX: (cell type enhanced, 15.8 nCPM)
- RGS3: (cell type enhanced, 88.5 nCPM)
- PARD3B: (cell type enhanced, 2249.2 nCPM)
- UMODL1: (cell type enhanced, 4.8 nCPM)
- ZNF475: (cell type enriched, 40.8 nCPM)
- DNAH12 (dynein axonemal heavy chain 12): (group enriched, 1354.1 nCPM)
- DNAI4: (group enriched, 884.5 nCPM)
- LRRC56 (leucine rich repeat containing 56): (cell type enhanced, 14.5 nCPM)
- PSAT1: (cell type enhanced, 127.1 nCPM)
- CHST14: (group enriched, 4.7 nCPM)
- SDC1: (cell type enhanced, 3.8 nCPM)
- ODAD2: (group enriched, 624.0 nCPM)
- MOK (MOK protein kinase): (cell type enhanced, 555.1 nCPM)
- IFT70A: (cell type enhanced, 17.4 nCPM)
- TRIM55: (group enriched, 9.8 nCPM)
- MYO15B (myosin XVB): (cell type enhanced, 111.8 nCPM)
- ENKUR: (cell type enhanced, 194.3 nCPM)
- ITGA2: (cell type enhanced, 200.0 nCPM)
- PEBP4: (cell type enhanced, 82.2 nCPM)
- RBMXL2: (cell type enriched, 1.4 nCPM)
- DNAAF1: (cell type enriched, 686.0 nCPM)
- CFAP20DC: (cell type enhanced, 113.5 nCPM)
- C11orf16: (group enriched, 70.5 nCPM)
- ARMC2: (cell type enhanced, 600.8 nCPM)
- CYP11A1: (cell type enhanced, 26.0 nCPM)
- CCDC33: (cell type enriched, 62.5 nCPM)
- PDPN: (group enriched, 24.2 nCPM)
- TG: (cell type enhanced, 45.7 nCPM)
- WNT16: (group enriched, 9.1 nCPM)
- CEP126: (cell type enhanced, 902.5 nCPM)
- DNAH7 (dynein axonemal heavy chain 7): (group enriched, 2037.1 nCPM)
